Organism: Homo sapiens
Source: Harmonizome dataset TISSUES Text-mining Tissue Protein Expression Evidence Scores
Set type: tissue
Association: protein-tissue associations from automated text-mining of biomedical literature
Measurement: association by text-mining

Genes (24):
- SST (somatostatin)
- EIF2AK1 (eukaryotic translation initiation factor 2 alpha kinase 1)
- FFAR4 (free fatty acid receptor 4)
- EIF2AK4 (eukaryotic translation initiation factor 2 alpha kinase 4)
- GCG (glucagon)
- INS (insulin)
- NKX2-2 (NK2 homeobox 2)
- RPE65 (retinoid isomerohydrolase RPE65)
- ARRB1 (arrestin beta 1)
- PCSK9 (proprotein convertase subtilisin/kexin type 9)
- GAL (galanin and GMAP prepropeptide)
- SAG (S-antigen visual arrestin)
- ADRB1 (adrenoceptor beta 1)
- EIF2S1 (eukaryotic translation initiation factor 2 subunit alpha)
- CCKBR (cholecystokinin B receptor)
- NEUROD1 (neuronal differentiation 1)
- CCKAR (cholecystokinin A receptor)
- PAX6 (paired box 6)
- IAPP (islet amyloid polypeptide)
- ADRB2 (adrenoceptor beta 2)
- LEPR (leptin receptor)
- PPY (pancreatic polypeptide)
- MGLL (monoglyceride lipase)
- CNR1 (cannabinoid receptor 1)

Gene set: pancreatic delta cell
A type of cell in the pancreatic islets that secretes somatostatin. (BRENDA Tissue and Enzyme Source Ontology, BTO_0000803)
